Organism: Danio rerio
Source: Gene Ontology annotations
Aspect: biological process
Evidence codes: IMP mutant phenotype

Genes annotated directly (1):
- mrap2a (melanocortin 2 receptor accessory protein 2a): acts upstream of or within, IMP PMID:23869017

Further genes annotated to more specific terms (2):
npy, crtc3

GO term: negative regulation of adenylate cyclase-activating G protein-coupled receptor signaling pathway
Any process that stops, prevents or reduces the frequency, rate or extent of an adenylate cyclase-activating G protein-coupled receptor signaling pathway.
Identifier: GO:0106072
Synonyms: negative regulation of adenylate cyclase-activating G-protein coupled receptor signaling pathway
Parent terms: is a negative regulation of G protein-coupled receptor signaling pathway; is a regulation of adenylate cyclase-activating G protein-coupled receptor signaling pathway
Regulates: negatively regulates adenylate cyclase-activating G protein-coupled receptor signaling pathway
Child terms with annotated genes: negative regulation of adenylate cyclase-activating adrenergic receptor signaling pathway (2)
